# myosin filament

Organism: Rattus norvegicus
Source: Gene Ontology annotations
Aspect: cellular component
Evidence codes: IBA biological aspect of ancestor; IDA direct assay; ISO sequence orthology; ISS sequence or structural similarity

A supramolecular fiber containing myosin heavy chains, plus associated light chains and other proteins, in which the myosin heavy chains are arranged into a filament.

Genes annotated directly (2):
- Actg2 (actin gamma 2, smooth muscle): located in, ISS
- Myh7 (myosin heavy chain 7): is active in, IBA | located in, IDA PMID:26150528; ISO

Genes annotated directly: is active in, IBA (9):
Myh10, Myh15, Myh3, Myh4, Myh6, Myh7b, Myh9, Myo18a, Myo18b

Further genes annotated to more specific terms (3):
Mybpc3, Myh14, Trim32

Identifier: GO:0032982
Parent terms: is a supramolecular fiber
Child terms with annotated genes: striated muscle myosin thick filament (2); myosin II filament (3)
